Organism: Rattus norvegicus
Source: Gene Ontology annotations
Aspect: biological process
Evidence codes: IEA electronic annotation; ISO sequence orthology; ISS sequence or structural similarity

Genes annotated directly (2):
- Cep250 (centrosomal protein 250): involved in, IEA; ISO
- Ctnnb1 (catenin beta 1): involved in, ISS; ISO

Further genes annotated to more specific terms (1):
Nek2

GO term: regulation of centriole-centriole cohesion
Any process that modulates the extent to which the two centrioles within a centrosome remain tightly paired; may be mediated by the assembly and disassembly of a proteinaceous linker.
Identifier: GO:0030997
Parent terms: is a regulation of cell cycle process; part of centrosome cycle
Regulates: regulates centriole-centriole cohesion
Child terms with annotated genes: negative regulation of centriole-centriole cohesion (1)
